Organism: Macaca mulatta
Source: Gene Ontology annotations
Aspect: biological process
Evidence codes: IEA electronic annotation

Genes annotated directly: involved in, IEA (8):
- ANO1 (anoctamin 1)
- EPHB1 (EPH receptor B1)
- MMP24 (matrix metallopeptidase 24)
- SCN10A (sodium voltage-gated channel alpha subunit 10)
- SCN11A (sodium voltage-gated channel alpha subunit 11)
- SCN9A (sodium voltage-gated channel alpha subunit 9)
- SCRN3 (secernin 3)
- TRPV1 (transient receptor potential cation channel subfamily V member 1)

GO term: detection of temperature stimulus involved in sensory perception of pain
The series of events involved in the perception of pain in which a temperature stimulus is received and converted into a molecular signal.
Identifier: GO:0050965
Synonyms: perception of pain, detection of temperature stimulus; perception of pain, sensory detection of temperature stimulus; perception of pain, sensory transduction of temperature stimulus; sensory detection of temperature stimulus during perception of pain; sensory detection of thermal stimulus during sensory perception of pain; sensory perception of pain, sensory detection of thermal stimulus
Parent terms: is a detection of temperature stimulus involved in sensory perception; part of sensory perception of pain
